# composition

Organism: Homo sapiens
Source: Harmonizome dataset GeneRIF Biological Term Annotations
Set type: biological term
Association: gene-biological term associations from literature-supported statements describing functions of genes
Measurement: association by literature curation

Genes (271):
ABCA1, ABL1, ACE, ACLY, ACSL4, ACTA2, ACTN3, ADIPOQ, ADRB2, ADRB3, AGTR1, AIF1, AKT1, ALB, ANXA1, APOA1, APOA4, APOA5, APOB, APOE, APOF, APOH, APPL1, AQP5, AR,
ARFGEF1, ARMS2, ATF1, ATP2B1, ATP2B4, AURKB, BAG1, BDNF, BGN, BIN1, BTK, C3, CAPN10, CCL5, CCNH, CD2AP, CD300LD, CD3E, CDH1, CDK2, CDKN1A, CEACAM5, CETP, CFH, CFHR4,
CFTR, CGB3, CLCN3, CLNS1A, CLOCK, CNIH1, CNTF, COL4A5, COL9A1, COL9A2, COL9A3, CRP, CRTC2, CRYBB1, CRYGD, CXCL12, CXCL8, CXCR4, CYP1B1, CYP2C19, CYP2E1, CYP8B1, DAG1, DCN, DDR1,
DHRS4, DICER1, DKC1, DLG2, DLK1, DMD, DPAGT1, DPP4, DROSHA, ELAVL1, ELN, ENAM, ENO1, ENTPD1, ERAP1, ERCC2, ERCC3, ESCO1, EZH2, F2, F3, F5, F7, F8, FABP3,
FABP4, FADS1, FADS2, FASN, FBL, FCER2, FCRLA, FFAR1, FGA, FGF1, FLG, FTO, FUT2, GAS6, GC, GH1, GHR, GHRHR, GHRL, GNB3, GNRHR, GPBAR1, GPR143, GRIA2, GTF2H4,
H2AC20, H2AX, HAS1, HAS2, HBB, HDAC1, HEXA, HFE, HLA-A, HLA-B, HLA-DQA1, HLA-DQB1, HNRNPD, HPSE, HSPBP1, IFNG, IGF1, IGFBP2, IGHA1, IL10, IL15, IL15RA, IL1B, IL23A, IL6,
INHBA, INS, INSL3, INSR, IRX3, ITGA5, ITGAM, ITGB1, JUN, KDR, KLF2, LAMA5, LCP2, LEP, LEPQTL1, LEPR, LETM1, LIPA, LIPG, LPCAT3, LPL, LPP, LRP8, LUM, MAPT,
MAVS, MC4R, MCHR1, MLANA, MMP1, MMP3, MMP9, MOG, MTHFR, MYH1, MYH2, MYH7, NCK1, NFATC2, NME1, NOD2, NOS3, NOX4, NPC1, NPPA, NPPB, NR1H4, NR3C1, NRG1, NUCLEOLIN,
PALLD, PARD6G, PCSK1, PDLIM7, PDPN, PER3, PIP4K2A, PLA2G6, PLA2G7, PLAUR, PLEKHA8, PLG, PLIN1, PLIN2, PNPLA3, POMC, PON1, PPARG, PPARGC1A, PRKAA1, PRL, PRMT5, PTEN, PTH, RETN,
RIC3, RIOK1, RORA, SCD, SEMA6A, SFTPC, SHBG, SLC22A5, SLC26A4, SLC26A5, SLC27A4, SLCO1A2, SMAD4, SNAI2, SNAP25, SNCA, SOST, SPARC, SRD5A1, SSB, STAU1, STX1A, SUDS3, TAS2R38, TERC,
TERT, TFF3, TGFB1, TIMP1, TLR3, TNF, TNNI3, TP53, TPCN1, TPM3, TRPV6, TTR, TUB, UCP1, UCP3, VAV1, VCAM1, VCAN, VDAC1, VWF, XPO1
